GO term: IMP cyclohydrolase activity
Species: Canis lupus familiaris
Database: Gene Ontology annotations
Description: Catalysis of the reaction: IMP + H2O = 5-formamido-1-(5-phosphoribosyl)imidazole-4-carboxamide.
Identifier: GO:0003937
Parent terms: is a cyclohydrolase activity
Aspect: molecular function
Evidence codes: IBA biological aspect of ancestor; IEA electronic annotation

Genes annotated directly (2):
- ATIC (5-aminoimidazole-4-carboxamide ribonucleotide formyltransferase/IMP cyclohydrolase): enables, IEA; IBA
- A0A8I3NB76: enables, IEA; IBA
